Organism: Rattus norvegicus
Source: Gene Ontology annotations
Aspect: biological process
Evidence codes: ISO sequence orthology

Genes annotated directly (2):
- Btk (Bruton tyrosine kinase): acts upstream of or within, ISO
- Traf3ip2 (Traf3 interacting protein 2): involved in, ISO

GO term: B cell affinity maturation
The process in which B cells produce antibodies with increased antigen affinity. This is accomplished by somatic hypermutation and selection for B cells which produce higher affinity antibodies to antigen.
Identifier: GO:0002344
Synonyms: B lymphocyte affinity maturation; B-cell affinity maturation; B-lymphocyte affinity maturation
Parent terms: is a peripheral B cell selection; part of immunoglobulin production involved in immunoglobulin-mediated immune response
